CT47A12 (Homo sapiens): relations recorded in curated interaction databases

CT47A12 interacts with CSAG2 (IntAct) [PMID 32761762]; CSAG3 (IntAct) [PMID 32761762].